Organism: Homo sapiens
Source: miEAA, miRPathDB GO Biological process mature

microRNAs (2):
hsa-miR-302a-5p, hsa-miR-9-3p

microRNA set: response to auditory stimulus
